Organism: Homo sapiens
Source: Enrichr library Rummagene transcription factors
Set type: gene sets mined from supplementary tables of open-access papers
Resource: https://rummagene.com/

Genes (79):
ARNT, ARNT2, ATF1, ATF2, ATF3, ATF4, ATF6B, CARM1, CDX1, CDX2, CEBPB, CEBPD, CEBPG, CIITA, CLOCK, DACH1, DDIT3, ECSIT, EGR1, EIF2A, EIF2B1, ELF3, ELK1, EPAS1, FEV,
FOXA3, FOXO1, FOXO4, GATA1, GPBP1, HEXIM1, HIF1A, HMGA1, HMGB1, HNF1A, HOXB8, HOXD10, HOXD3, HTT, IRF2, IRF4, IRF6, JUN, KEAP1, KLF2, MAFA, MRTFA, MYBBP1A, NCOR1, NEUROG1,
NFATC1, NFE2L2, NPAS4, NUPR1, PPP1R13L, PRDM1, RELA, RFXAP, RPSA, RPSA2, SBNO2, SIAH2, SIN3A, SP1, SP3, SPI1, SPIC, SREBF1, SREBF2, SRF, STAT3, STAT4, TFEB, TIAL1, TP53,
TP73, TSC22D3, XBP1, YBX1

Gene set: PMC4577297-NIHMS698149-supplement-9.xlsx-Upstream Transcr Reg GATA2 TD-Â 2000-2015 QIAGEN All Rights Reserved GATA2
Study: PMC4577297
